Isolated congenital adermatoglyphia
Homo sapiens, Orphanet rare diseases and associated genes

Isolated congenital adermatoglyphia is a rare, genetic developmental defect during embryogenesis disorder characterized by the lack of epidermal ridges on the palms and soles, resulting in the absence of fingerprints, with no other associated manifestations. It is associated with a reduced number of sweat gland openings and reduced transpiration of palms and soles.

Identifier: ORPHA:289465
Parent terms: is a Rare developmental defect with skin/mucosae involvement

Associated genes (1):
- SMARCAD1 (SNF2 related chromatin remodeling ATPase with DExD box 1): disease-causing germline mutation(s) (loss of function), PMID:21820097
